microRNA set: AAGCACC
Species: Homo sapiens
Database: miEAA, miRBase Seed family mature

microRNAs (1):
hsa-miR-498-3p
